Set: PMC5364060-NIHMS808256-supplement-supp table1.xlsx-EG1 Pathways Up - Genes-Protein Secretion
Species: Homo sapiens
Database: Enrichr library Rummagene signatures
Study: PMC5364060
Set type: gene sets mined from supplementary tables of open-access papers
Resource: https://rummagene.com/

Labelled up (22):
- GOLGA4 (golgin A4)
- ZW10 (zw10 kinetochore protein)
- VAMP4 (vesicle associated membrane protein 4)
- COPE (coat protein complex I subunit epsilon)
- COG2 (component of oligomeric golgi complex 2)
- ANP32E (acidic nuclear phosphoprotein 32 family member E)
- ICA1 (islet cell autoantigen 1)
- ERGIC3 (ERGIC and golgi 3)
- VPS4B (vacuolar protein sorting 4 homolog B)
- BET1 (Bet1 golgi vesicular membrane trafficking protein)
- TOM1L1 (target of myb1 like 1 membrane trafficking protein)
- COPB2 (coat protein complex I subunit beta 2)
- ARF1 (ARF GTPase 1)
- SNAP23 (synaptosome associated protein 23)
- GLA (galactosidase alpha)
- NAPG (NSF attachment protein gamma)
- ATP6V1H (ATPase H+ transporting V1 subunit H)
- SSPN (sarcospan)
- TPD52 (tumor protein D52)
- GOSR2 (golgi SNAP receptor complex member 2)
- KRT18 (keratin 18)
- DNM1L (dynamin 1L)
